Organism: Homo sapiens
Source: miEAA, miRTarBase mature

microRNAs (9):
hsa-miR-1277-5p, hsa-miR-190a-3p, hsa-miR-664b-3p, hsa-miR-6505-3p, hsa-miR-579-3p, hsa-miR-5011-5p, hsa-miR-7705, hsa-miR-617, hsa-miR-5696

microRNA set: C15orf59
